cellular detoxification of methylglyoxal (GO:0140041)
Homo sapiens, miEAA, GO Annotations indirect mature

microRNAs (12):
- hsa-miR-135b-3p
- hsa-miR-203a-3p
- hsa-miR-222-3p
- hsa-miR-26b-5p
- hsa-miR-3674
- hsa-miR-3929
- hsa-miR-4438
- hsa-miR-4478
- hsa-miR-5680
- hsa-miR-6806-5p
- hsa-miR-92a-3p
- hsa-miR-92b-3p
